# cellular response to lithium ion

Organism: Candida tropicalis MYA-3404
Source: Gene Ontology annotations
Aspect: biological process
Evidence codes: IEA electronic annotation

Any process that results in a change in state or activity of a cell (in terms of movement, secretion, enzyme production, gene expression, etc.) as a result of a lithium (Li+) ion stimulus.

Genes annotated directly: acts upstream of or within, IEA (16):
- RIM101 (alkaline-responsive transcriptional regulator)
- VPS20 (ESCRT-III subunit protein)
- VPS4 (AAA family ATPase)
- VPS28 (ESCRT-I subunit protein)
- BRO1 (Bro1p)
- SOD2 (superoxide dismutase)
- GZF3 (Gzf3p)
- VPS36 (ESCRT-II subunit protein)
- DOA4 (ubiquitin-specific protease)
- NDT80 (transcription factor)
- RIM20 (Rim20p)
- VPS22 (ESCRT-II subunit protein)
- SNF7 (ESCRT-III subunit protein)
- RIM9 (Rim9p)
- RIM21 (Rim21p)
- TCO89 (Tco89p)

Identifier: GO:0071285
Parent terms: is a response to lithium ion; is a cellular response to metal ion
